progressive familial intrahepatic cholestasis 3
Mus musculus, Alliance of Genome Resources disease annotations

A progressive familial intrahepatic cholestasis characterized by autosomal recessive inheritance of intrahepatic cholestasis and elevated serum GGT1 activity that has material basis in mutation in the ABCB4 gene on chromosome 7q21.12.

Identifier: DOID:0070223
Synonyms: ABCB4-related intrahepatic cholestasis; low gamma-GT familial intrahepatic cholestasis; MDR3 Deficiency; PFIC3; progressive familial intrahepatic cholestasis 3 (PFIC 3); progressive familial intrahepatic cholestasis 3 (PFIC3)
Parent terms: is a autosomal recessive disease; is a progressive familial intrahepatic cholestasis
Evidence codes: IEA electronic annotation

Associated genes (1):
- Abcb4 (ATP-binding cassette, sub-family B member 4): implicated via orthology, IEA based on ABCB4 (Hsa)
